# Tetraplegia

Organism: Homo sapiens
Source: Human Phenotype Ontology gene annotations

Paralysis of all four limbs, and trunk of the body below the level of an associated injury to the spinal cord. The etiology of quadriplegia is similar to that of paraplegia except that the lesion is in the cervical spinal cord rather than in the thoracic or lumbar segments of the spinal cord.

Genes with this phenotype in their diseases (51):
- PRF1 (perforin 1): familial hemophagocytic lymphohistiocytosis 2 (OMIM:603553)
- IFIH1 (interferon induced with helicase C domain 1): Aicardi-Goutieres syndrome 7 (OMIM:615846, 1/5)
- MRAP (melanocortin 2 receptor accessory protein): Familial glucocorticoid deficiency (ORPHA:361, very rare)
- PNKP (polynucleotide kinase 3'-phosphatase): ataxia - oculomotor apraxia type 4 (OMIM:616267)
- TRAPPC2L (trafficking protein particle complex subunit 2L): encephalopathy, progressive, early-onset, with episodic rhabdomyolysis (OMIM:618331, 2/2)
- CRELD1 (CRELD disulfide isomerase 1): Jeffries-Lakhani neurodevelopmental syndrome (OMIM:620771, 1/18)
- BCAS3 (BCAS3 microtubule associated cell migration factor): Hengel-Maroofian-Schols syndrome (OMIM:619641, 1/15)
- DPYD (dihydropyrimidine dehydrogenase): dihydropyrimidine dehydrogenase deficiency (OMIM:274270)
- MT-ATP8 (mitochondrially encoded ATP synthase 8): Isolated ATP synthase deficiency (ORPHA:254913, occasional)
- TBCD (tubulin folding cofactor D): Early-onset progressive diffuse brain atrophy-microcephaly-muscle weakness-optic atrophy syndrome (ORPHA:496641, frequent)
- ATP1A3 (ATPase Na+/K+ transporting subunit alpha 3): alternating hemiplegia of childhood 2 (OMIM:614820)
- ARSA (arylsulfatase A): metachromatic leukodystrophy, juvenile form (OMIM:250100)
- HIVEP2 (HIVEP zinc finger 2): intellectual developmental disorder, autosomal dominant 43 (OMIM:616977, 1/6)
- PRPS1 (phosphoribosyl pyrophosphate synthetase 1): Lethal ataxia with deafness and optic atrophy (ORPHA:1187, frequent); Arts syndrome (OMIM:301835)
- MT-ATP6 (mitochondrially encoded ATP synthase 6): Isolated ATP synthase deficiency (ORPHA:254913, occasional)
- STAR (steroidogenic acute regulatory protein): Familial glucocorticoid deficiency (ORPHA:361, very rare)
- NDUFA8 (NADH:ubiquinone oxidoreductase subunit A8): mitochondrial complex I deficiency, nuclear type 37 (OMIM:619272, 1/1)
- DOLK (dolichol kinase): DK1-congenital disorder of glycosylation (OMIM:610768, 1/4)
- ATP5MK (ATP synthase membrane subunit k): Isolated ATP synthase deficiency (ORPHA:254913, occasional)
- GABRA3 (gamma-aminobutyric acid type A receptor subunit alpha3): Thyrotoxic periodic paralysis (ORPHA:79102, very frequent)
- KCNJ18 (potassium inwardly rectifying channel subfamily J member 18): Thyrotoxic periodic paralysis (ORPHA:79102, very frequent)
- THAP11 (THAP domain containing 11): Methylmalonic Aciduria and Homocystinuria, cblL Type (OMIM:620940, 1/1)
- KCNT1 (potassium sodium-activated channel subfamily T member 1): developmental and epileptic encephalopathy, 14 (OMIM:614959)
- CACNA1S (calcium voltage-gated channel subunit alpha1 S): Thyrotoxic periodic paralysis (ORPHA:79102, very frequent)
- ATP5F1A (ATP synthase F1 subunit alpha): Isolated ATP synthase deficiency (ORPHA:254913, occasional)
- BUB1B (BUB1 mitotic checkpoint serine/threonine kinase B): mosaic variegated aneuploidy syndrome 1 (OMIM:257300, 2/10)
- TXNRD2 (thioredoxin reductase 2): Familial glucocorticoid deficiency (ORPHA:361, very rare)
- ATP5F1E (ATP synthase F1 subunit epsilon): Isolated ATP synthase deficiency (ORPHA:254913, occasional)
- AIFM1 (apoptosis inducing factor mitochondria associated 1): severe X-linked mitochondrial encephalomyopathy (OMIM:300816, 1/2)
- KRAS (KRas proto-oncogene, GTPase): Encephalocraniocutaneous lipomatosis (ORPHA:2396, occasional)
- FDXR (ferredoxin reductase): multiple mitochondrial dysfunctions syndrome 9B (OMIM:620887, 1/1)
- RANBP2 (RAN binding protein 2): familial acute necrotizing encephalopathy (OMIM:608033, occasional)
- NADK2 (NAD kinase 2, mitochondrial): progressive encephalopathy with leukodystrophy due to DECR deficiency (OMIM:616034, 1/1)
- NNT (nicotinamide nucleotide transhydrogenase): Familial glucocorticoid deficiency (ORPHA:361, very rare)
- ARHGEF15 (Rho guanine nucleotide exchange factor 15): brain small vessel disease 5 with osteoporosis (OMIM:621331, 1/1)
- ATPAF2 (ATP synthase mitochondrial F1 complex assembly factor 2): Isolated ATP synthase deficiency (ORPHA:254913, occasional)
- COL4A2 (collagen type IV alpha 2 chain): autosomal recessive brain small vessel disease 2B (OMIM:621414, 1/1)
- ARX (aristaless related homeobox): corpus callosum agenesis-abnormal genitalia syndrome (OMIM:300004); Corpus callosum agenesis-abnormal genitalia syndrome (ORPHA:2508, occasional)
- PAFAH1B1 (platelet activating factor acetylhydrolase 1b regulatory subunit 1): Lissencephaly due to LIS1 mutation (ORPHA:95232, frequent)
- ATP5PO (ATP synthase peripheral stalk subunit OSCP): Isolated ATP synthase deficiency (ORPHA:254913, occasional)
- NIT1 (nitrilase 1): brain small vessel disease 4 (OMIM:621313, 1/1)
- ALS2 (alsin Rho guanine nucleotide exchange factor ALS2): Infantile-onset ascending hereditary spastic paralysis (ORPHA:293168, very frequent); infantile-onset ascending hereditary spastic paralysis (OMIM:607225)
- MC2R (melanocortin 2 receptor): Familial glucocorticoid deficiency (ORPHA:361, very rare)
- TFG (trafficking from ER to golgi regulator): hereditary motor and sensory neuropathy, Okinawa type (OMIM:604484)
- EEFSEC (eukaryotic elongation factor, selenocysteine-tRNA specific): neurodevelopmental disorder with progressive spasticity and brain abnormalities (OMIM:621102, 1/1)
- ALDH18A1 (aldehyde dehydrogenase 18 family member A1): autosomal recessive complex spastic paraplegia type 9B (OMIM:616586, 3/6); Autosomal recessive spastic paraplegia type 9B (ORPHA:447760, frequent)
- FGFR1 (fibroblast growth factor receptor 1): Encephalocraniocutaneous lipomatosis (ORPHA:2396, occasional)
- GALC (galactosylceramidase): Late-infantile/juvenile Krabbe disease (ORPHA:206443, occasional)
- BCAP31 (B cell receptor associated protein 31): severe motor and intellectual disabilities-sensorineural deafness-dystonia syndrome (OMIM:300475, 5/6); Severe motor and intellectual disabilities-sensorineural deafness-dystonia syndrome (ORPHA:369939, frequent)
- PIGA (phosphatidylinositol glycan anchor biosynthesis class A): multiple congenital anomalies-hypotonia-seizures syndrome 2 (OMIM:300868, 2/2)
- ATP5F1D (ATP synthase F1 subunit delta): Isolated ATP synthase deficiency (ORPHA:254913, occasional)

Further genes annotated to more specific terms (1):
ATP1A2

Identifier: HP:0002445
Synonyms: Paralysis of all four limbs; Quadriplegia
Parent terms: is a Tetraplegia/tetraparesis
Child terms with annotated genes: Episodic quadriplegia (2)
